Phenotype: decreased ovary secretion
Species: Mus musculus
Database: Mouse Genome Informatics, Mammalian Phenotype annotations of single-gene genotypes
Description: reduction in the production and/or release of hormones from ovarian tissue
Identifier: MP:0014270
Synonyms: female hypogonadism; reduced ovarian secretion
Parent terms: is a abnormal ovary secretion; is a decreased sex gland secretion

Genes whose perturbation gives this phenotype (4):
- Gsx1 (GS homeobox 1): Gsx1<tm1Ssp>/Gsx1<tm1Ssp> PMID:8631293
- Fshr (follicle stimulating hormone receptor): Fshr<tm1Mha>/Fshr<tm1Mha> PMID:10803590
- Npc1 (NPC intracellular cholesterol transporter 1): Npc1<m1N>/Npc1<m1N> PMID:15105438
- Lhcgr (luteinizing hormone/choriogonadotropin receptor): Lhcgr<tm1Hht>/Lhcgr<tm1Hht> PMID:11145748
